GeneRIF Biological Term Annotations
Organism: Homo sapiens
Source: Harmonizome
Statements describing functions of genes distilled from biomedical publications

MIR122, OCLN (hcvcc)
MIR122, TENT2 (monoadenylation)
AKAP13, CTNNAL1, PRUNE2, RHOA, SRF (lbcinduced)
ASPH, CASQ1, CASQ2 (csq2)
DRD2, DRD3 (d2d3dopamine)
EYS, PRKACA (genechip)
CRLF2, P2RY8, SOX5 (p2ry8; purinergic receptor P2Y, G-protein coupled, 8. The protein encoded by this gene belongs to the family of G-protein coupled receptors, that are preferentially activated by adenosine and uridine nucleotides. This gene is moderately expressed in undifferentiated HL60 cells, and is located on both chromosomes X and Y. [provided by RefSeq, Jul 2008] (NCBI Entrez Gene Database, 286530))
FCN2, MASP1, MASP2 (lficolinp35)
TNFRSF11A, TNFSF11 (perimatrix)
CSNK2B, RCHY1, RNF111, RNF7 (ringh2)
ADA, ALDH1A2 (aracresistant)
ADAMTS5, MIR377 (psiepsilonrack)
CCL5, MAPK1, MAVS, NFKB1, RELA (nfsmall)
PRKCB, PROX1 (prkcb2)
APC, FGFR2, GATA2, PPP1R13L, RET, TGFBR1 (ase)
CTLA4, NPM1 (cetlam)
CYLD, TP53 (spiradenomas)
CNTF, CNTFR, IL6R, IL6ST, LIFR (r28e)
CALCA, CRP (decisional)
ESR1, PGR (estrogenerresponsive)
AR, IL6, ISG15, MMP9, TGFB1 (battle)
ADIPOQ, PPARA, SCARB1 (pparalphadependent)
IL1B, TP53 (fractured)
MEIS2, MEIS3 (meisprep)
BRCA2, MMP9, TSHR, VEGFA (recurred)
HOOK3, SPIC (spic; Spi-C transcription factor (Spi-1/PU.1 related).  (NCBI Entrez Gene Database, 121599))
CLCN5, KIF3B (clc5containing)
MLKL, RIPK3 (rip3mlkl)
SAT1, SMOX (benspm)
MRE11, NBN, RAD50 (e4induced)
